Organism: Mus musculus
Source: Enrichr library MGI Mammalian Phenotype Level 4 2024
Set type: genes associated with a phenotype
Resource: http://www.informatics.jax.org/

Genes (11):
- Bhlhe41 (basic helix-loop-helix family, member e41)
- Ngb (neuroglobin)
- Fbxl3 (F-box and leucine-rich repeat protein 3)
- Crx (cone-rod homeobox)
- Phlpp1 (PH domain and leucine rich repeat protein phosphatase 1)
- Bmal1 (basic helix-loop-helix ARNT like 1)
- Per2 (period circadian clock 2)
- Naglu (alpha-N-acetylglucosaminidase (Sanfilippo disease IIIB))
- Usp2 (ubiquitin specific peptidase 2)
- Bhlhe40 (basic helix-loop-helix family, member e40)
- Adcyap1r1 (adenylate cyclase activating polypeptide 1 receptor 1)

Gene list: Delayed Circadian Behavior Phase MP:0020475
